CSNK1E
Homo sapiens, miEAA, NPInter precursor

microRNAs (4):
hsa-mir-122, hsa-mir-210, hsa-mir-30c-1, hsa-mir-6838
